BRCA1 (BRCA1 DNA repair associated) (part 1 of 4)
Homo sapiens, TFLink, small- and large-scale evidence

Targets (11614):
A1BG, AAAS, AACS, AADAT, AAGAB, AAK1, AAMDC, AAMP, AANAT, AAR2, AARS1, AARS2, AARSD1, AASDH, AASDHPPT, AATF, ABCA10, ABCA2, ABCA3, ABCA5, ABCA7, ABCB10, ABCB6, ABCB8, ABCB9,
ABCC1, ABCC10, ABCC11, ABCC12, ABCC3, ABCC4, ABCC5, ABCC8, ABCD1, ABCD3, ABCD4, ABCE1, ABCF1, ABCF2, ABCF3, ABCG1, ABHD10, ABHD11, ABHD12, ABHD13, ABHD14A, ABHD14A-ACY1, ABHD14B, ABHD15, ABHD16A,
ABHD17A, ABHD17B, ABHD17C, ABHD18, ABHD2, ABHD3, ABHD5, ABHD6, ABHD8, ABI1, ABI2, ABITRAM, ABL1, ABL2, ABLIM1, ABLIM2, ABLIM3, ABR, ABRAXAS1, ABRAXAS2, ABT1, ABTB1, ABTB2, ACAA1, ACACA,
ACACB, ACAD10, ACAD11, ACAD8, ACAD9, ACADM, ACADS, ACADSB, ACADVL, ACAP1, ACAP2, ACAP3, ACAT1, ACAT2, ACBD3, ACBD4, ACBD5, ACBD6, ACCS, ACD, ACER3, ACIN1, ACKR2, ACLY, ACO1,
ACO2, ACOT11, ACOT13, ACOT7, ACOT8, ACOT9, ACOX1, ACOX2, ACOX3, ACP1, ACP2, ACP6, ACSF3, ACSL1, ACSL3, ACSL4, ACSL6, ACSS2, ACTA2, ACTB, ACTG1, ACTL6A, ACTMAP, ACTN1, ACTN3,
ACTN4, ACTR10, ACTR1A, ACTR1B, ACTR2, ACTR3, ACTR3B, ACTR3C, ACTR5, ACTR6, ACTR8, ACTRT3, ACVR1, ACVR1B, ACVR1C, ACVR2A, ACVR2B, ACY1, ACYP1, ACYP2, ADAD2, ADAM10, ADAM11, ADAM15, ADAM17,
ADAM22, ADAM8, ADAM9, ADAMTS1, ADAMTS10, ADAMTS14, ADAMTS18, ADAMTS19, ADAMTS3, ADAMTS6, ADAMTS7, ADAMTSL4, ADAMTSL5, ADAP1, ADAP2, ADAR, ADARB1, ADAT1, ADAT2, ADAT3, ADCK1, ADCK2, ADCK5, ADCY3, ADCY6,
ADCY7, ADD1, ADGRA2, ADGRA3, ADGRB1, ADGRB2, ADGRB3, ADGRE2, ADGRE3, ADGRE5, ADGRF3, ADGRG1, ADGRG3, ADGRG6, ADGRL1, ADGRV1, ADH5, ADHFE1, ADIPOR1, ADIPOR2, ADIRF, ADISSP, ADK, ADM, ADNP,
ADNP2, ADO, ADORA2A, ADPGK, ADPRHL1, ADPRM, ADPRS, ADRA1B, ADRA1D, ADRA2C, ADRB1, ADRM1, ADSL, ADSS1, ADSS2, ADTRP, AEBP2, AEN, AFAP1, AFDN, AFF1, AFF3, AFF4, AFG1L, AFG2A,
AFG2B, AFG3L2, AFMID, AFTPH, AGA, AGAP1, AGAP2, AGAP3, AGBL2, AGBL3, AGBL5, AGFG1, AGFG2, AGGF1, AGK, AGL, AGO1, AGO2, AGO3, AGO4, AGPAT1, AGPAT2, AGPAT3, AGPAT5, AGPS,
AGRN, AGT, AGTPBP1, AGTR1, AGTRAP, AHCTF1, AHCY, AHCYL1, AHCYL2, AHDC1, AHI1, AHNAK, AHRR, AHSA1, AHSA2P, AIDA, AIFM1, AIFM3, AIG1, AIMP1, AIMP2, AIP, AIPL1, AIRIM, AJUBA,
AK1, AK2, AK3, AK4, AK5, AK6, AK7, AK9, AKAP1, AKAP10, AKAP11, AKAP12, AKAP13, AKAP17A, AKAP3, AKAP5, AKAP7, AKAP8, AKAP8L, AKAP9, AKIP1, AKIRIN1, AKIRIN2, AKNAD1, AKR1A1,
AKR1B1, AKR1B15, AKR1D1, AKR1E2, AKR7A2, AKT1, AKT1S1, AKT2, AKT3, AKTIP, ALAD, ALAS1, ALCAM, ALDH16A1, ALDH18A1, ALDH1A2, ALDH1B1, ALDH1L2, ALDH3A1, ALDH3A2, ALDH3B1, ALDH4A1, ALDH5A1, ALDH6A1, ALDH7A1,
ALDOA, ALG1, ALG10, ALG10B, ALG11, ALG12, ALG13, ALG14, ALG2, ALG3, ALG5, ALG6, ALG8, ALG9, ALK, ALKBH1, ALKBH2, ALKBH3, ALKBH4, ALKBH5, ALKBH6, ALKBH7, ALKBH8, ALMS1, ALOX12B,
ALOXE3, ALS2, ALX4, ALYREF, AMACR, AMBRA1, AMD1, AMDHD1, AMDHD2, AMER1, AMFR, AMH, AMIGO1, AMIGO2, AMMECR1, AMMECR1L, AMN1, AMOTL1, AMOTL2, AMPD2, AMPD3, AMZ2, ANAPC1, ANAPC10, ANAPC11,
ANAPC13, ANAPC15, ANAPC16, ANAPC2, ANAPC4, ANAPC5, ANAPC7, ANG, ANGEL1, ANGEL2, ANGPT1, ANGPTL2, ANGPTL4, ANGPTL6, ANK1, ANK2, ANKAR, ANKDD1A, ANKEF1, ANKFY1, ANKH, ANKHD1, ANKHD1-EIF4EBP3, ANKIB1, ANKLE2,
ANKMY1, ANKMY2, ANKRA2, ANKRD1, ANKRD10, ANKRD11, ANKRD12, ANKRD13A, ANKRD13B, ANKRD13C, ANKRD13C-DT, ANKRD13D, ANKRD16, ANKRD17, ANKRD18A, ANKRD18B, ANKRD20A4P, ANKRD23, ANKRD24, ANKRD26, ANKRD27, ANKRD28, ANKRD31, ANKRD34A, ANKRD36,
ANKRD36B, ANKRD36C, ANKRD37, ANKRD39, ANKRD40, ANKRD42, ANKRD44, ANKRD46, ANKRD49, ANKRD50, ANKRD52, ANKRD54, ANKRD6, ANKRD7, ANKRD9, ANKS1A, ANKS1B, ANKS3, ANKS6, ANKZF1, ANLN, ANO10, ANO6, ANO7, ANO8,
ANP32A, ANP32B, ANP32E, ANTKMT, ANTXR1, ANTXR2, ANTXRL, ANXA1, ANXA11, ANXA2, ANXA2R, ANXA4, ANXA5, ANXA6, ANXA7, AOPEP, AOX1, AP1AR, AP1B1, AP1G1, AP1G2, AP1M1, AP1S1, AP1S2, AP1S3,
AP2A1, AP2A2, AP2B1, AP2M1, AP2S1, AP3B1, AP3B2, AP3D1, AP3M1, AP3M2, AP3S1, AP3S2, AP4B1, AP4E1, AP4M1, AP4S1, AP5B1, AP5M1, AP5S1, AP5Z1, APAF1, APBA1, APBA2, APBA3, APBB1,
APBB2, APBB3, APC, APC2, APCDD1L, APEH, APEX1, APEX2, APH1A, APH1B, API5, APIP, APLF, APLP1, APLP2, APMAP, APOB, APOC3, APOE, APOL2, APOLD1, APOM, APOO, APOOL, APP,
APPBP2, APPL1, APPL2, APRT, APTX, AQP11, AQP3, AQP5, AQP6, AQP7, AQR, AR, ARAF, ARAP1, ARAP2, ARAP3, ARB2A, ARC, ARCN1, AREG, AREL1, ARF1, ARF3, ARF4, ARF5,
ARF6, ARFGAP1, ARFGAP2, ARFGAP3, ARFGEF1, ARFGEF2, ARFIP1, ARFIP2, ARFRP1, ARG2, ARGLU1, ARHGAP1, ARHGAP11A, ARHGAP11B, ARHGAP19, ARHGAP21, ARHGAP22, ARHGAP23, ARHGAP24, ARHGAP26, ARHGAP28, ARHGAP30, ARHGAP31, ARHGAP32, ARHGAP4,
ARHGAP40, ARHGAP42, ARHGAP44, ARHGAP45, ARHGAP5, ARHGAP8, ARHGDIA, ARHGDIG, ARHGEF1, ARHGEF10, ARHGEF11, ARHGEF12, ARHGEF16, ARHGEF17, ARHGEF18, ARHGEF19, ARHGEF2, ARHGEF25, ARHGEF26, ARHGEF28, ARHGEF3, ARHGEF33, ARHGEF37, ARHGEF38, ARHGEF39,
ARHGEF6, ARHGEF7, ARHGEF9, ARID1A, ARID1B, ARID2, ARID3B, ARID4A, ARID4B, ARID5B, ARIH1, ARIH2, ARIH2OS, ARK2N, ARL1, ARL10, ARL13B, ARL14EP, ARL15, ARL16, ARL2, ARL2-SNX15, ARL2BP, ARL3, ARL4A,
ARL4D, ARL5A, ARL5B, ARL6, ARL6IP1, ARL6IP4, ARL6IP5, ARL6IP6, ARL8A, ARL8B, ARMC1, ARMC10, ARMC2, ARMC3, ARMC5, ARMC6, ARMC7, ARMC8, ARMC9, ARMCX1, ARMCX2, ARMCX3, ARMCX5, ARMCX6, ARMH1,
ARMH3, ARMH4, ARNT, ARNT2, ARPC1A, ARPC1B, ARPC2, ARPC3, ARPC4, ARPC4-TTLL3, ARPC5, ARPC5L, ARPIN, ARPIN-AP3S2, ARPP19, ARRB1, ARRB2, ARRDC1, ARRDC2, ARRDC3, ARRDC4, ARSA, ARSD, ARSG, ARSJ,
ARSK, ARV1, ASAH2B, ASAP1, ASAP2, ASB1, ASB13, ASB3, ASB6, ASB7, ASB8, ASCC1, ASCC2, ASCC3, ASDURF, ASF1A, ASF1B, ASH1L, ASH2L, ASIC1, ASL, ASMTL, ASNS, ASNSD1, ASPG,
ASPH, ASPHD1, ASPM, ASPNAT, ASPSCR1, ASRGL1, ASTE1, ASTL, ASTN2, ASXL1, ASXL2, ATAD1, ATAD2, ATAD2B, ATAD3A, ATAD3B, ATAD5, ATAT1, ATE1, ATF1, ATF2, ATF3, ATF4, ATF5, ATF6,
ATF6B, ATF7, ATF7-NPFF, ATF7IP, ATF7IP2, ATG10, ATG101, ATG12, ATG13, ATG14, ATG16L1, ATG16L2, ATG2A, ATG3, ATG4A, ATG4B, ATG4C, ATG4D, ATG5, ATG7, ATG9A, ATIC, ATL1, ATL2, ATL3,
ATM, ATMIN, ATN1, ATOH8, ATOSA, ATOSB, ATOX1, ATP10D, ATP11A, ATP11B, ATP13A1, ATP13A2, ATP13A3, ATP13A4, ATP1A1, ATP1B1, ATP1B3, ATP23, ATP2A1, ATP2A2, ATP2B1, ATP2B4, ATP2C1, ATP4A, ATP5F1A,
ATP5F1B, ATP5F1C, ATP5F1D, ATP5F1E, ATP5IF1, ATP5MC1, ATP5MC2, ATP5MC3, ATP5ME, ATP5MF, ATP5MF-PTCD1, ATP5MG, ATP5MJ, ATP5MK, ATP5PB, ATP5PD, ATP5PF, ATP5PO, ATP6AP1, ATP6AP1L, ATP6AP2, ATP6V0A1, ATP6V0A2, ATP6V0B, ATP6V0C,
ATP6V0D1, ATP6V0E1, ATP6V0E2, ATP6V1A, ATP6V1B2, ATP6V1C1, ATP6V1D, ATP6V1E1, ATP6V1E2, ATP6V1F, ATP6V1G1, ATP6V1G2, ATP6V1G2-DDX39B, ATP6V1H, ATP7A, ATP7B, ATP8A1, ATP8B1, ATP8B2, ATP9B, ATPAF1, ATPAF2, ATPSCKMT, ATR, ATRAID,
ATRIP, ATRN, ATRNL1, ATRX, ATXN1, ATXN10, ATXN1L, ATXN2, ATXN2L, ATXN3, ATXN7, ATXN7L1, ATXN7L2, ATXN7L3, ATXN7L3B, AUH, AUNIP, AUP1, AURKA, AURKAIP1, AURKB, AUTS2, AVEN, AVL9, AVPI1,
AXDND1, AXIN1, AXIN2, AXL, AZI2, AZIN1, AZIN2, B2M, B3GALNT2, B3GALT4, B3GALT6, B3GAT3, B3GLCT, B3GNT4, B3GNT5, B3GNT9, B4GALNT1, B4GALNT4, B4GALT2, B4GALT3, B4GALT4, B4GALT5, B4GALT7, B4GAT1, B9D1,
B9D2, BABAM1, BABAM2, BACE1, BACE2, BACH1, BACH2, BAD, BAG1, BAG2, BAG3, BAG4, BAG5, BAG6, BAHCC1, BAHD1, BAIAP2, BAIAP2L1, BAIAP3, BAK1, BAMBI, BANF1, BANP, BAP1, BAP18,
BARD1, BASP1, BATF2, BATF3, BAX, BAZ1A, BAZ1B, BAZ2A, BAZ2B, BBC3, BBIP1, BBLN, BBOF1, BBS1, BBS10, BBS12, BBS2, BBS4, BBS5, BBS7, BBS9, BBX, BCAP29, BCAP31, BCAR1,
BCAR3, BCAS2, BCAS3, BCAS4, BCAT1, BCAT2, BCCIP, BCDIN3D, BCKDHA, BCKDHB, BCKDK, BCL10, BCL11A, BCL2, BCL2L1, BCL2L11, BCL2L12, BCL2L13, BCL2L2, BCL3, BCL6, BCL6B, BCL7A, BCL7B, BCL7C,
BCL9, BCL9L, BCLAF1, BCO2, BCOR, BCORL1, BCR, BCS1L, BDH1, BDKRB2, BDNF, BDP1, BEAN1, BECN1, BEGAIN, BEND3, BEND6, BEND7, BEST1, BEST3, BET1, BET1L, BEX3, BFAR, BFSP1,
BGLAP, BHLHE40, BHLHE41, BHMT, BICC1, BICD1, BICD2, BICDL1, BICRA, BICRAL, BIN1, BIN3, BIRC2, BIRC3, BIRC5, BIRC6, BIVM, BIVM-ERCC5, BKGD, BLCAP, BLM, BLMH, BLOC1S1, BLOC1S2, BLOC1S3,
BLOC1S4, BLOC1S5, BLOC1S5-TXNDC5, BLOC1S6, BLTP1, BLTP2, BLTP3A, BLVRB, BLZF1, BMAL2, BMERB1, BMF, BMI1, BMP1, BMP2, BMP2K, BMP4, BMP6, BMPR1A, BMS1, BNC2, BNIP1, BNIP2, BNIP3, BNIP3L,
BOC, BOD1, BOD1L1, BOLA1, BOLA3, BOLL, BOP1, BORA, BORCS5, BORCS7, BORCS7-ASMT, BORCS8, BPGM, BPHL, BPIFB4, BPNT1, BPNT2, BPTF, BRAF, BRAP, BRAT1, BRCA1, BRCA2, BRCC3, BRD1,
BRD10, BRD2, BRD3, BRD3OS, BRD4, BRD7, BRD8, BRD9, BRF1, BRF2, BRI3, BRI3BP, BRICD5, BRINP1, BRINP3, BRIP1, BRIX1, BRK1, BRME1, BRMS1, BRMS1L, BROX, BRPF1, BRPF3, BRSK1,
BRSK2, BRWD1, BRWD3, BSCL2, BSDC1, BSG, BSN, BST2, BTAF1, BTBD1, BTBD10, BTBD16, BTBD19, BTBD2, BTBD3, BTBD6, BTBD7, BTBD8, BTBD9, BTC, BTD, BTF3, BTF3L4, BTG1, BTG2,
BTG3, BTK, BTN2A2, BTN3A2, BTRC, BUB1, BUB1B, BUB3, BUD13, BUD23, BUD31, BYSL, BZW1, BZW2, C10orf143, C10orf67, C11orf24, C11orf65, C11orf68, C11orf71, C11orf96, C11orf98, C12orf43, C12orf57, C12orf60,
C12orf76, C14orf119, C14orf39, C14orf93, C15orf40, C15orf61, C15orf62, C16orf46, C16orf86, C16orf95, C17orf100, C17orf58, C17orf67, C17orf75, C18orf21, C18orf32, C18orf54, C19orf12, C19orf25, C19orf33, C19orf38, C19orf44, C19orf47, C19orf48P, C19orf53,
C19orf73, C19orf81, C1D, C1GALT1, C1GALT1C1, C1orf105, C1orf122, C1orf159, C1orf174, C1orf198, C1orf21, C1orf216, C1orf232, C1orf35, C1orf50, C1orf52, C1orf53, C1orf56, C1orf74, C1QBP, C1QC, C1QL1, C1QL4, C1QTNF1, C1QTNF2,
C1QTNF6, C1RL, C1S, C2, C20orf96, C21orf58, C21orf91, C22orf23, C22orf39, C22orf46P, C2CD2, C2CD2L, C2CD3, C2CD5, C2orf15, C2orf42, C2orf68, C2orf69, C2orf76, C2orf81, C2orf92, C3, C3orf38, C3orf52, C3orf62,
C3orf70, C3orf86P, C4BPB, C4orf33, C4orf36, C4orf46, C5AR1, C5AR2, C5orf15, C5orf22, C5orf24, C5orf34, C5orf63, C6orf120, C6orf132, C6orf136, C6orf47, C6orf52, C6orf62, C6orf89, C7orf25, C8G, C8orf33, C8orf44, C8orf48,
C8orf58, C8orf74, C8orf76, C8orf82, C8orf88, C9, C9orf40, C9orf43, C9orf72, C9orf78, C9orf85, CA11, CA12, CA13, CA9, CAAP1, CAB39, CAB39L, CABIN1, CABLES1, CABLES2, CABYR, CACHD1, CACNA1C, CACNA1D,
CACNA1F, CACNA1G, CACNA1S, CACNA2D1, CACNA2D4, CACNB2, CACNB3, CACNB4, CACTIN, CACUL1, CACYBP, CAD, CADPS2, CAGE1, CALB2, CALCOCO1, CALCOCO2, CALD1, CALHM2, CALM1, CALM2, CALM3, CALN1, CALR, CALR3,
CALU, CALY, CAMK1, CAMK1D, CAMK2B, CAMK2D, CAMK2G, CAMK2N2, CAMK4, CAMKK2, CAMKMT, CAMLG, CAMP, CAMSAP1, CAMSAP2, CAMTA1, CAMTA2, CAND1, CANT1, CANX, CAP1, CAPG, CAPN1, CAPN10, CAPN14,
CAPN15, CAPN2, CAPN7, CAPN8, CAPNS1, CAPRIN1, CAPRIN2, CAPS2, CAPZA1, CAPZA2, CAPZB, CARD10, CARD14, CARD19, CARD8, CARF, CARHSP1, CARINH, CARM1, CARMIL1, CARMIL2, CARMIL3, CARNMT1, CARS1, CARS2,
CASC3, CASD1, CASK, CASKIN2, CASP2, CASP3, CASP4, CASP7, CASP8, CASP9, CASR, CAST, CASTOR1, CASTOR3P, CASZ1, CAT, CATSPER1, CATSPER2, CATSPERD, CATSPERE, CATSPERG, CAV1, CAVIN1, CAVIN3, CBARP,
CBFA2T2, CBFB, CBL, CBLB, CBLL1, CBLN2, CBLN3, CBR1, CBR4, CBX1, CBX2, CBX3, CBX4, CBX5, CBX6, CBX7, CBX8, CBY1, CC2D1A, CC2D1B, CC2D2A, CC2D2B, CCAR1, CCAR2, CCDC102B,
CCDC106, CCDC107, CCDC112, CCDC117, CCDC12, CCDC120, CCDC121, CCDC122, CCDC124, CCDC125, CCDC126, CCDC127, CCDC134, CCDC137, CCDC138, CCDC14, CCDC142, CCDC146, CCDC148, CCDC15, CCDC150, CCDC157, CCDC159, CCDC163, CCDC167,
CCDC169, CCDC171, CCDC174, CCDC18, CCDC181, CCDC186, CCDC191, CCDC192, CCDC22, CCDC24, CCDC25, CCDC28A, CCDC28A-AS1, CCDC28B, CCDC3, CCDC30, CCDC34, CCDC38, CCDC39, CCDC40, CCDC43, CCDC47, CCDC51, CCDC57, CCDC59,
CCDC6, CCDC61, CCDC66, CCDC7, CCDC71, CCDC71L, CCDC74A, CCDC77, CCDC78, CCDC80, CCDC82, CCDC83, CCDC85A, CCDC85B, CCDC85C, CCDC86, CCDC87, CCDC88A, CCDC88B, CCDC88C, CCDC9, CCDC90B, CCDC91, CCDC92, CCDC93,
CCDC97, CCDC9B, CCHCR1, CCKBR, CCL27, CCM2, CCN1, CCN5, CCNA2, CCNB1, CCNB1IP1, CCNB2, CCNC, CCND1, CCND3, CCNDBP1, CCNE1, CCNE2, CCNF, CCNG1, CCNG2, CCNH, CCNI, CCNJ, CCNJL,
CCNK, CCNL1, CCNL2, CCNO, CCNQ, CCNT1, CCNT2, CCNY, CCP110, CCPG1, CCR1, CCR10, CCS, CCSAP, CCSER1, CCSER2, CCT2, CCT3, CCT4, CCT5, CCT6A, CCT6B, CCT7, CCT8, CCZ1,
CCZ1B, CD151, CD164, CD22, CD24, CD247, CD274, CD2AP, CD2BP2, CD300A, CD300H, CD302, CD320, CD34, CD44, CD46, CD47, CD55, CD58, CD59, CD63, CD68, CD72, CD80, CD81,
CD82, CD83, CD86, CD8A, CD9, CD99, CD99L2, CDADC1, CDAN1, CDC123, CDC14A, CDC14B, CDC16, CDC20, CDC20B, CDC23, CDC25A, CDC25B, CDC25C, CDC26, CDC27, CDC34, CDC37, CDC37L1, CDC40,
CDC42, CDC42BPA, CDC42BPB, CDC42EP1, CDC42EP2, CDC42EP3, CDC42EP4, CDC42SE1, CDC42SE2, CDC45, CDC50A, CDC50B, CDC5L, CDC6, CDC7, CDC73, CDCA2, CDCA3, CDCA4, CDCA5, CDCA7, CDCA7L, CDCA8, CDCP1, CDH15,
CDH2, CDH24, CDH3, CDH5, CDHR2, CDHR3, CDIN1, CDIP1, CDIPT, CDK1, CDK10, CDK11A, CDK11B, CDK12, CDK13, CDK15, CDK16, CDK17, CDK18, CDK19, CDK2, CDK20, CDK2AP1, CDK2AP2, CDK3,
CDK4, CDK5, CDK5R1, CDK5RAP1, CDK5RAP2, CDK5RAP3, CDK6, CDK7, CDK8, CDK9, CDKAL1, CDKL1, CDKL3, CDKL5, CDKN1A, CDKN1B, CDKN2AIP, CDKN2B, CDKN2C, CDKN2D, CDKN3, CDNF, CDON, CDPF1, CDR2,
CDR2L, CDS2, CDT1, CDV3, CDYL, CDYL2, CEACAM21, CEBPA, CEBPB, CEBPD, CEBPE, CEBPG, CEBPZ, CEBPZOS, CELF1, CELF6, CELSR1, CELSR2, CELSR3, CEMIP, CEMP1, CENATAC, CENPA, CENPB, CENPBD1P,
CENPC, CENPE, CENPF, CENPH, CENPI, CENPK, CENPL, CENPM, CENPN, CENPO, CENPP, CENPQ, CENPS, CENPS-CORT, CENPT, CENPU, CENPV, CENPW, CENPX, CEP104, CEP112, CEP120, CEP126, CEP128, CEP131,
CEP135, CEP15, CEP152, CEP162, CEP164, CEP170, CEP170B, CEP19, CEP192, CEP20, CEP250, CEP290, CEP295, CEP350, CEP41, CEP43, CEP44, CEP55, CEP57, CEP57L1, CEP63, CEP68, CEP70, CEP72, CEP76,
CEP78, CEP83, CEP85, CEP89, CEP95, CEPT1, CERCAM, CERK, CERKL, CERS2, CERS5, CERS6, CERT1, CES2, CES3, CES4A, CETN2, CETN3, CETP, CFAP119, CFAP144, CFAP184, CFAP20, CFAP206, CFAP20DC,
CFAP210, CFAP221, CFAP263, CFAP276, CFAP298, CFAP298-TCP10L, CFAP300, CFAP36, CFAP410, CFAP418, CFAP43, CFAP46, CFAP47, CFAP52, CFAP53, CFAP54, CFAP57, CFAP61, CFAP68, CFAP69, CFAP70, CFAP73, CFAP74, CFAP77, CFAP96,
CFAP97, CFAP97D1, CFAP99, CFB, CFDP1, CFL1, CFL2, CFLAR, CGA, CGAS, CGGBP1, CGN, CGREF1, CGRRF1, CH25H, CHAC1, CHAC2, CHADL, CHAF1A, CHAF1B, CHAMP1, CHCHD1, CHCHD10, CHCHD2, CHCHD3,
CHCHD4, CHCHD5, CHCHD6, CHCHD7, CHCT1, CHD1, CHD1L, CHD2, CHD3, CHD5, CHD6, CHD8, CHD9, CHEK1, CHEK2, CHERP, CHFR, CHGB, CHIC1, CHIC2, CHID1, CHKA, CHKB, CHKB-CPT1B, CHLSN,
CHM, CHML, CHMP1A, CHMP1B, CHMP2A, CHMP2B, CHMP3, CHMP4A, CHMP4B, CHMP4C, CHMP5, CHMP6, CHMP7, CHN1, CHORDC1, CHP1, CHPF, CHPF2, CHPT1, CHRAC1, CHRM4, CHRNA1, CHRNA5, CHRNA7, CHRNA9,
CHRNB1, CHRNE, CHST10, CHST11, CHST12, CHST13, CHST15, CHST2, CHSY1, CHTF18, CHTF8, CHTOP, CHUK, CHURC1, CHURC1-FNTB, CIAO1, CIAO2A, CIAO2B, CIAO3, CIAPIN1, CIART, CIB1, CIB2, CIBAR1, CIC,
CIDEB, CILK1, CIMAP1C, CIMIP2C, CIMIP5, CIMIP6, CINP, CIP2A, CIPC, CIRBP, CIRSR, CISD1, CISD2, CISD3, CISH, CIT, CITED1, CITED2, CITED4, CIZ1, CKAP2L, CKAP5, CKB, CKLF, CKLF-CMTM1,
CKS1B, CKS2, CLASP1, CLASP2, CLASRP, CLBA1, CLCC1, CLCF1, CLCN2, CLCN3, CLCN4, CLCN5, CLCN6, CLCN7, CLDN1, CLDN12, CLDN16, CLDN6, CLDND1, CLDND2, CLEC16A, CLEC2D, CLGN, CLHC1, CLIC1,
CLIC3, CLIC4, CLINT1, CLIP1, CLIP2, CLIP4, CLK1, CLK2, CLK3, CLK4, CLMB, CLMN, CLN3, CLN5, CLN6, CLN8, CLNS1A, CLOCK, CLP1, CLPB, CLPP, CLPTM1, CLPTM1L, CLPX, CLSPN,
CLSTN1, CLSTN3, CLTA, CLTB, CLTC, CLTCL1, CLU, CLUH, CLXN, CLYBL, CMAS, CMBL, CMC1, CMC2, CMIP, CMPK1, CMSS1, CMTM3, CMTM4, CMTM6, CMTM7, CMTR1, CMTR2, CNBD2, CNBP,
CNDP2, CNEP1R1, CNGA1, CNGA4, CNGB1, CNIH1, CNIH2, CNIH3, CNIH4, CNKSR2, CNKSR3, CNN3, CNNM2, CNNM3, CNNM4, CNOT1, CNOT10, CNOT11, CNOT12, CNOT2, CNOT3, CNOT4, CNOT6, CNOT6L, CNOT7,
CNOT8, CNOT9, CNP, CNPPD1, CNPY2, CNPY3, CNPY4, CNRIP1, CNST, CNTD1, CNTFR, CNTLN, CNTN2, CNTN4, CNTNAP1, CNTNAP2, CNTRL, CNTROB, COA1, COA3, COA4, COA5, COA6, COA7, COA8,
COASY, COG1, COG2, COG3, COG4, COG5, COG6, COG7, COG8, COIL, COL12A1, COL13A1, COL16A1, COL19A1, COL20A1, COL27A1, COL4A1, COL4A3, COL4A5, COL4A6, COL5A1, COL6A1, COL7A1, COL8A1, COL9A2,
COLEC11, COLGALT1, COMMD1, COMMD10, COMMD2, COMMD3, COMMD3-BMI1, COMMD4, COMMD5, COMMD6, COMMD8, COMMD9, COMT, COMTD1, COP1, COPA, COPB1, COPB2, COPE, COPG1, COPRS, COPS2, COPS3, COPS4, COPS5,
COPS6, COPS7A, COPS7B, COPS8, COPS9, COPZ1, COPZ2, COQ10A, COQ10B, COQ2, COQ3, COQ4, COQ5, COQ6, COQ7, COQ8A, COQ8B, COQ9, CORO1A, CORO1C, CORO2A, CORO7, COTL1, COX10, COX11,
COX14, COX15, COX16, COX17, COX18, COX19, COX20, COX4I1, COX5A, COX5B, COX6A1, COX6B1, COX6C, COX7A2, COX7A2L, COX7B, COX7C, COX8A, COXFA4, COXFA4L2, COXFA4L3, CP, CPA4, CPAP, CPD,
CPE, CPEB1, CPEB2, CPEB3, CPEB4, CPED1, CPLANE1, CPLANE2, CPNE1, CPNE3, CPNE5, CPNE7, CPNE8, CPNE9, CPPED1, CPQ, CPS1, CPSF1, CPSF2, CPSF3, CPSF4, CPSF6, CPSF7, CPT1A, CPT1C,
CPTP, CRACD, CRACR2A, CRADD, CRAMP1, CRAT, CRB1, CRB2, CRBN, CRCP, CREB1, CREB3, CREB3L1, CREB3L2, CREB3L4, CREB5, CREBBP, CREBL2, CREBRF, CREBZF, CREG1, CREG2, CRELD1, CRELD2, CREM,
CRIM1, CRIP1, CRIP2, CRIP3, CRIPAK, CRIPT, CRK, CRKL, CRLF1, CRLF3, CRLS1, CRMP1, CRNKL1, CROCC, CROT, CRPPA, CRTAP, CRTC1, CRTC2, CRTC3, CRY1, CRY2, CRYBG1, CRYBG3, CRYL1,
CRYZ, CRYZL1, CS, CSAD, CSDE1, CSE1L, CSF1R, CSF2RA, CSGALNACT2, CSK, CSKMT, CSMD3, CSNK1A1, CSNK1D, CSNK1E, CSNK1G1, CSNK1G2, CSNK1G3, CSNK2A1, CSNK2A2, CSNK2B, CSPG5, CSPP1, CSRNP2, CSRP1,
CST3, CSTB, CSTF1, CSTF2, CSTF2T, CSTF3, CSTPP1, CT62, CTBP1, CTBP2, CTC1, CTCF, CTDNEP1, CTDP1, CTDSP1, CTDSPL2, CTF1, CTH, CTHRC1, CTIF, CTNNA1, CTNNA2, CTNNB1, CTNNBIP1, CTNNBL1,
CTNND1, CTNS, CTPS1, CTR9, CTSA, CTSB, CTSC, CTSD, CTSL, CTSO, CTTN, CTTNBP2NL, CTU1, CTU2, CTXN1, CUEDC1, CUEDC2, CUL2, CUL3, CUL4A, CUL4B, CUL5, CUL7, CUL9, CUTA,
CUTC, CUX1, CWC15, CWC22, CWC25, CWC27, CWF19L1, CWF19L2, CX3CL1, CXADR, CXCL1, CXCL16, CXCL2, CXCL3, CXCL5, CXCL8, CXCR4, CXorf38, CXorf58, CXXC1, CXXC4, CXXC5, CYB561, CYB561A3, CYB561D1,
CYB561D2, CYB5A, CYB5B, CYB5D1, CYB5D2, CYB5R1, CYB5R3, CYB5R4, CYB5R5, CYBA, CYBC1, CYBRD1, CYC1, CYCS, CYFIP1, CYGB, CYLD, CYP19A1, CYP1A1, CYP1B1, CYP20A1, CYP24A1, CYP26A1, CYP26B1, CYP27B1,
CYP27C1, CYP2E1, CYP2R1, CYP2U1, CYP39A1, CYP46A1, CYP4F3, CYP4V2, CYP51A1, CYREN, CYRIB, CYSRT1, CYSTM1, CYTH1, CYTH2, CYTH3, CZIB, D2HGDH, DAAM1, DAB1, DAB2, DAB2IP, DACT1, DACT3, DAD1,
DAG1, DAGLA, DAGLB, DALRD3, DAO, DAP, DAP3, DAPK2, DAPK3, DARS1, DARS2, DAW1, DAXX, DAZAP1, DAZAP2, DBF4, DBF4B, DBI, DBNDD2, DBNL, DBP, DBR1, DBT, DCAF1, DCAF10,
DCAF11, DCAF12, DCAF13, DCAF15, DCAF16, DCAF17, DCAF4, DCAF5, DCAF6, DCAF7, DCAF8, DCAKD, DCBLD1, DCBLD2, DCDC2, DCDC2B, DCK, DCLK2, DCLRE1A, DCLRE1B, DCLRE1C, DCP1A, DCP1B, DCP2, DCPH1,
DCPS, DCTD, DCTN1, DCTN2, DCTN3, DCTN4, DCTN5, DCTN6, DCTPP1, DCUN1D1, DCUN1D2, DCUN1D3, DCUN1D4, DCUN1D5, DCXR, DDA1, DDAH1, DDAH2, DDB1, DDB2, DDHD1, DDHD2, DDI2, DDIAS, DDIT3,
DDIT4, DDOST, DDR1, DDR2, DDRGK1, DDX1, DDX10, DDX11, DDX17, DDX18, DDX19A, DDX19B, DDX20, DDX21, DDX23, DDX24, DDX25, DDX27, DDX28, DDX31, DDX39A, DDX39B, DDX3X, DDX3Y, DDX41,
DDX42, DDX46, DDX47, DDX49, DDX5, DDX50, DDX51, DDX54, DDX55, DDX56, DDX59, DDX6, DDX60, DDX60L, DEAF1, DECR1, DECR2, DEDD, DEDD2, DEF6, DEF8, DEGS1, DEK, DELE1, DEMA1,
DENND10, DENND1A, DENND1B, DENND2B, DENND2C, DENND3, DENND4A, DENND4B, DENND4C, DENND5A, DENND5B, DENND6A, DENND6B, DENR, DEPDC1, DEPDC1B, DEPDC4, DEPDC5, DEPDC7, DERA, DERL1, DERL2, DERL3, DERPC, DESI1,
DESI2, DET1, DEXI, DFFA, DFFB, DGAT1, DGAT2, DGCR2, DGCR6L, DGCR8, DGKA, DGKD, DGKE, DGKG, DGKQ, DGKZ, DGLUCY, DGUOK, DHCR24, DHCR7, DHDDS, DHFR, DHFR2, DHODH, DHPS,
DHRS1, DHRS11, DHRS12, DHRS13, DHRS3, DHRS7, DHRS7B, DHRSX, DHTKD1, DHX15, DHX16, DHX29, DHX30, DHX32, DHX33, DHX34, DHX35, DHX36, DHX37, DHX38, DHX40, DHX57, DHX58, DHX8, DHX9,
DIABLO, DIAPH1, DIAPH2, DIAPH3, DICER1, DIDO1, DIMT1, DIO2, DIP2A, DIP2B, DIP2C, DIPK1A, DIPK2A, DIRAS1, DIRAS2, DIS3, DIS3L, DIS3L2, DISC1, DISP2, DISP3, DIXDC1, DKC1, DKK1, DKK2,
DKKL1, DLAT, DLC1, DLD, DLEU1, DLG1, DLG2, DLG4, DLGAP4, DLGAP5, DLL1, DLL4, DLST, DLX1, DLX2, DLX3, DLX4, DLX6, DMAC2, DMAC2L, DMAP1, DMGDH, DMKN, DMPK, DMTF1,
DMWD, DMXL1, DMXL2, DNA2, DNAAF1, DNAAF10, DNAAF11, DNAAF19, DNAAF2, DNAAF3, DNAAF4, DNAAF5, DNAAF8, DNAAF9, DNAH11, DNAH14, DNAH2, DNAH6, DNAH7, DNAI1, DNAI4, DNAI7, DNAJA1, DNAJA2, DNAJA3,
DNAJB1, DNAJB11, DNAJB12, DNAJB13, DNAJB14, DNAJB2, DNAJB4, DNAJB5, DNAJB6, DNAJB9, DNAJC1, DNAJC10, DNAJC11, DNAJC13, DNAJC14, DNAJC16, DNAJC17, DNAJC18, DNAJC19, DNAJC2, DNAJC21, DNAJC24, DNAJC25, DNAJC25-GNG10, DNAJC27,
DNAJC28, DNAJC3, DNAJC30, DNAJC5, DNAJC6, DNAJC7, DNAJC8, DNAL1, DNAL4, DNASE1, DNASE1L1, DNASE1L2, DNASE1L3, DNASE2, DND1, DNER, DNLZ, DNM1, DNM1L, DNM2, DNM3, DNMBP, DNMT1, DNMT3A, DNMT3B,
DNPEP, DNPH1, DNTTIP1, DNTTIP2, DOC2A, DOCK10, DOCK3, DOCK4, DOCK5, DOCK6, DOCK7, DOCK8, DOCK9, DOHH, DOK1, DOK4, DOK6, DOK7, DOLK, DOLPP1, DONSON, DOP1A, DOP1B, DORIP1, DOT1L,
DPAGT1, DPCD, DPEP3, DPF1, DPF2, DPF3, DPH1, DPH2, DPH3, DPH5, DPH6, DPH7, DPM1, DPM2, DPM3, DPP3, DPP7, DPP8, DPP9, DPY19L1, DPY19L2, DPY19L3, DPY19L4, DPY30, DPYD,
DPYS, DPYSL2, DPYSL3, DQX1, DR1, DRAM1, DRAM2, DRAP1, DRC10, DRC11, DRC3, DRC4, DRC5, DRC8, DRC9, DRD1, DRD2, DRG1, DRG2, DROSHA, DSC3, DSCC1, DSE, DSN1, DSP,
DST, DSTN, DSTYK, DTD1, DTD2, DTL, DTNB, DTNBP1, DTWD1, DTWD2, DTX3L, DTYMK, DUS1L, DUS2, DUS3L, DUS4L, DUSP1, DUSP10, DUSP11, DUSP12, DUSP13B, DUSP14, DUSP16, DUSP18, DUSP2,
DUSP22, DUSP23, DUSP28, DUSP3, DUSP4, DUSP5, DUSP6, DUSP7, DUSP8, DUT, DVL1, DVL2, DVL3, DXO, DYM, DYNC1H1, DYNC1I2, DYNC1LI1, DYNC1LI2, DYNC2H1, DYNC2I1, DYNC2I2, DYNC2LI1, DYNLL1, DYNLRB1,
DYNLRB2, DYNLT1, DYNLT2, DYNLT2B, DYNLT3, DYNLT4, DYRK1A, DYRK1B, DYRK2, DYRK3, DYRK4, DZANK1, DZIP1, DZIP1L, DZIP3, E2F1, E2F2, E2F3, E2F4, E2F5, E2F6, E2F7, E4F1, EAF1, EAF2,
EAPP, EARS2, EBAG9, EBF2, EBI3, EBNA1BP2, EBPL, ECD, ECE1, ECE2, ECH1, ECHDC1, ECHDC2, ECHS1, ECI1, ECI2, ECPAS, ECSIT, ECT2, EDC3, EDC4, EDEM1, EDEM2, EDEM3, EDF1,
EDIL3, EDN1, EDN2, EDRF1, EEA1, EED, EEF1A1, EEF1A2, EEF1AKMT1, EEF1AKMT2, EEF1AKMT3, EEF1AKMT4, EEF1AKMT4-ECE2, EEF1B2, EEF1D, EEF1E1, EEF1E1-BLOC1S5, EEF1G, EEF2, EEF2K, EEF2KMT, EEFSEC, EEIG1, EEIG2, EEPD1,
EFCAB11, EFCAB13, EFCAB14, EFCAB5, EFCAB6, EFCAB7, EFEMP1, EFEMP2, EFHB, EFHC1, EFHD1, EFHD2, EFL1, EFNA1, EFNA3, EFNA4, EFNA5, EFNB1, EFNB2, EFNB3, EFR3A, EFTUD2, EGFLAM, EGFR, EGLN1
